Gene list: folh1
Organism: Homo sapiens
Source: Harmonizome dataset GeneRIF Biological Term Annotations
Set type: biological term
Association: gene-biological term associations from literature-supported statements describing functions of genes
Measurement: association by literature curation
folate hydrolase (prostate-specific membrane antigen) 1. This gene encodes a type II transmembrane glycoprotein belonging to the M28 peptidase family. The protein acts as a glutamate carboxypeptidase on different alternative substrates, including the nutrient folate and the neuropeptide N-acetyl-l-aspartyl-l-glutamate and is expressed in a number of tissues such as prostate, central and peripheral nervous system and kidney. A mutation in this gene may be associated with impaired intestinal absorption of dietary folates, resulting in low blood folate levels and consequent hyperhomocysteinemia. Expression of this protein in the brain may be involved in a number of pathological conditions associated with glutamate excitotoxicity. In the prostate the protein is up-regulated in cancerous cells and is used as an effective diagnostic and prognostic indicator of prostate cancer. This gene likely arose from a duplication event of a nearby chromosomal region. Alternative splicing gives rise to multiple transcript variants encoding several different isoforms. [provided by RefSeq, Jul 2010] (NCBI Entrez Gene Database, 2346)

Genes (2):
FOLH1 SLC19A1
